# MEL-HO_cell

Organism: Homo sapiens
Source: Enrichr library Jensen TISSUES
Set type: genes or proteins expressed in a tissue or cell type
Resource: http://tissues.jensenlab.org/

Genes (11):
- TAP2 (transporter 2, ATP binding cassette subfamily B member)
- ABCF3 (ATP binding cassette subfamily F member 3)
- ABCB5 (ATP binding cassette subfamily B member 5)
- ABCA12 (ATP binding cassette subfamily A member 12)
- TAP1 (transporter 1, ATP binding cassette subfamily B member)
- ABCF2 (ATP binding cassette subfamily F member 2)
- ABCB6 (ATP binding cassette subfamily B member 6 (LAN blood group))
- ABCD4 (ATP binding cassette subfamily D member 4)
- ABCF1 (ATP binding cassette subfamily F member 1)
- ABCA5 (ATP binding cassette subfamily A member 5)
- ABCE1 (ATP binding cassette subfamily E member 1)
